Increased Cellularity Present
Homo sapiens, Harmonizome dataset DisGeNET Gene-Disease Associations

Link: https://www.disgenet.org/browser/0/1/0/C1512694
Set type: disease
Association: gene-disease associations curated from genetic association studies
Measurement: genetic association by data aggregation from genome-wide association and other genetic association studies

Genes (20):
- ALDH1L1 (aldehyde dehydrogenase 1 family member L1)
- BCL2 (BCL2 apoptosis regulator)
- BNIP3 (BCL2 interacting protein 3)
- CCL2 (C-C motif chemokine ligand 2)
- CCND1 (cyclin D1)
- CXCR4 (C-X-C motif chemokine receptor 4)
- EGLN1 (egl-9 family hypoxia inducible factor 1)
- EWSR1 (EWS RNA binding protein 1)
- G6PC1 (glucose-6-phosphatase catalytic subunit 1)
- JAK2 (Janus kinase 2)
- LGI1 (leucine rich glioma inactivated 1)
- MIB1 (MIB E3 ubiquitin protein ligase 1)
- MKI67 (marker of proliferation Ki-67)
- NR4A1 (nuclear receptor subfamily 4 group A member 1)
- PPARD (peroxisome proliferator activated receptor delta)
- SLC37A4 (solute carrier family 37 member 4)
- TAF15 (TATA-box binding protein associated factor 15)
- TCF12 (transcription factor 12)
- TP53 (tumor protein p53)
- VEGFA (vascular endothelial growth factor A)
